# PAX4 (paired box 4)

Organism: Homo sapiens
Source: ChEA3 tissue library, other lower GI
Content: genes co-expressed with the factor in samples of this tissue

Co-expressed genes (300):
INSM1, FOXA1, FGFR3, ARID3A, CHGA, COL2A1, FEV, SCGN, CRYBA2, C2orf72, NCAM1, GPR119, CELF3, CEBPA, DHRS7C, CHST13, ARHGEF10L, PLEKHA6, VSTM2B, NEUROD1, ISX, LRATD1, ITM2C, BTBD17, GPR142,
RFLNA, PADI2, FOXP4, ERBB2, IGSF3, PLAGL2, HNF4A, NECTIN1, CNNM4, GATA6, ACTC1, HEPH, NEURL1, RPL7P3, FOXF2, ERBB3, C1QL2, P2RX1, CACNA2D2, RP3-407E4.3, PKD1P5, ACVR1B, AMACR, HEPACAM2, THRB,
PPIAP22, SYT13, NOL4L, NEUROG3, NEO1, LRP5, CASR, SOX9, SSTR3, ALDH18A1, TMEM164, EEF1A1P5, KIF1A, FGFR4, WSCD2, NYNRIN, GPR148, ST6GAL1, GRIK4, SLC39A5, ATP9A, PPY, VSTM2A, CDX2, FRZB,
RIMS4, CTB-60B18.23, GFRA3, NHSL1, PIK3C2B, DUSP16, PTPRF, PLXNA2, ACTL6B, IGSF9B, HNF1A, CDHR5, HNRNPA3P16, EFNA2, SLC6A7, PCSK1, SSTR5, SCG2, CLIC6, NYAP1, HMX3, GYG2, ZFPM1, JPH2, EEF1A2,
IL22RA1, SHISA7, FOXO6, AKAP1, POU3F4, MYORG, GPC3, PRDM11, MTMR11, MYOM1, IGLON5, PRDM16, LMX1A, B3GNT3, PLEKHG6, AC009014.3, F7, GATA5, TUBB2B, CAMK2N1, PLPPR3, CLIC1P1, MAMDC4, BAHCC1, ABR,
PRXL2B, LCN9, GDNF, TSPAN7, PRR13P4, USH1C, ST14, ALDH1B1, FOXA3, KANK4, GRIK5, WIF1, CAMSAP3, EPPK1, DUSP26, CPLX2, ZFTA, AQP12B, CYP2W1, PITX1, CHGB, RP11-524L6.2, POFUT1, RP11-615I2.3, IGDCC4,
MUC17, RIMS3, TCF21, STARD10, GCG, SSXP10, PARP1P1, VAV3, MYRF, SEMA4G, DOK4, ACSS1, FNDC1, AMN, NRARP, VSTM2L, WNK2, NACA3P, ELAVL3, SCT, TSPAN3, PVR, SCN4B, ANKRD63, MYOM3,
LMTK1, ADGRB2, F2RL1, AMH, CAV3, AC005014.5, SLC27A2, HMGCS2, ZNF827, IL11RA, EPHB2, ACTA1, RARRES1, HPN, PKMP2, TUBB8P6, THRA, SEMA6A, MNX1, PITX2, TMEM45B, SP6, RNF128, SPATA31E1, AC009502.1,
FOXD2, C3orf22, SIPA1L3, MYO1D, FMO1, FZD7, SLC19A3, GOLIM4, PTK2B, NEDD4L, MAPK13, RP1-161N10.1, FXYD6P1, MSNP1, GSTM3P1, EGF, MYO7A, MMP15, NKX2-3, ATP8B1, PPP1R12B, ARID1A, MYT1, LA16C-3G11.7, EFNB1,
LLPAC-136A2.1, NET1, HMX2, UCN3, CMIP, RAP1BP1, KCNK16, MYH14, CGN, PPP1R1A, PABPC1P10, RP11-350D17.3, CFL1P4, SLITRK1, AP000593.5, TPH1, TNRC18, C19orf84, POF1B, CASK, ESPN, GNAI2P1, FBXO2, HLA-DRB8, IGF2BP1,
ATRN, SLC22A23, NELL1, NPY4R2, VIL1, HIC2, TRPC7, MYO7B, PYY, REG4, BCAS1, AC090498.1, CRACD, RET, LGALS2, CIB2, ATP1A3, KLF5, GALNT12, RP3-422G23.4, RPS23P8, CACNG5, RXRA, SLC7A7, STMN2,
RP11-481K9.4, TRIM21, PRAG1, NHERF1, DTX4, CDH17, MLN, NOL4, SLC36A1, NEURL1B, TJP2, TTR, KLK15, IGSF1, OSBP2, GOLM1, NLRP14, RP11-77P16.1, MUC13, RP11-555H23.1, FLRT3, GALNT8, BRPF3, CPE, TMT1B
